# ZNF571-AS1

Organism: Homo sapiens
Source: miEAA, NPInter mature

microRNAs (9):
hsa-miR-146a-3p, hsa-miR-146b-5p, hsa-miR-186-3p, hsa-miR-28-3p, hsa-miR-30b-3p, hsa-miR-30d-3p, hsa-miR-30e-3p, hsa-miR-31-5p, hsa-miR-7-2-3p
